Organism: Homo sapiens
Source: DGIdb

Targets (5):
- AR (androgen receptor): DTC
- ATAD5 (ATPase family AAA domain containing 5): DTC
- ATXN2 (ataxin 2): DTC
- HIF1A (hypoxia inducible factor 1 subunit alpha): DTC
- MTOR (mechanistic target of rapamycin kinase): DTC

Compound: EMETINE
